positive regulation of gap junction assembly
Gallus gallus, Gene Ontology annotations

Any process that activates or increases the frequency, rate or extent of gap junction assembly.

Identifier: GO:1903598
Synonyms: up regulation of gap junction assembly; up-regulation of gap junction assembly; upregulation of gap junction assembly
Parent terms: is a positive regulation of cell junction assembly; is a regulation of gap junction assembly
Regulates: positively regulates gap junction assembly
Aspect: biological process
Evidence codes: IEA electronic annotation

Genes annotated directly: involved in, IEA (5):
A0A8V1A7R6, AGT, CAV1, CNTNAP2, TBX5
